Organism: Homo sapiens
Source: Harmonizome dataset GO Molecular Function Annotations 2025
Set type: molecular function
Association: gene-molecular function associations from curated gene annotations
Measurement: association by literature curation

Genes (7):
- SELENOI (selenoprotein I)
- CDIPT (CDP-diacylglycerol--inositol 3-phosphatidyltransferase)
- PIGF (phosphatidylinositol glycan anchor biosynthesis class F)
- CEPT1 (choline/ethanolamine phosphotransferase 1)
- TPGS1 (tubulin polyglutamylase complex subunit 1)
- CHEK2 (checkpoint kinase 2)
- CHPT1 (choline phosphotransferase 1)

Gene list: CDP-alcohol phosphatidyltransferase activity
Catalysis of the reaction: CDP + alcohol = CMP + phosphatidyl alcohol. (Gene Ontology, GO_0017169)
Link: http://amigo.geneontology.org/amigo/term/GO:0017169
